# Onecut1 (one cut homeobox 1)

Organism: Rattus norvegicus
Source: TFLink, small- and large-scale evidence

Targets (1):
Foxa2
